Gene set: hsa-let-7i
Species: Homo sapiens
Database: Harmonizome dataset TargetScan Predicted Conserved microRNA Targets
Description: microRNA let-7i. microRNAs (miRNAs) are short (20-24 nt) non-coding RNAs that are involved in post-transcriptional regulation of gene expression in multicellular organisms by affecting both the stability and translation of mRNAs. miRNAs are transcribed by RNA polymerase II as part of capped and polyadenylated primary transcripts (pri-miRNAs) that can be either protein-coding or non-coding. The primary transcript is cleaved by the Drosha ribonuclease III enzyme to produce an approximately 70-nt stem-loop precursor miRNA (pre-miRNA), which is further cleaved by the cytoplasmic Dicer ribonuclease to generate the mature miRNA and antisense miRNA star (miRNA*) products. The mature miRNA is incorporated into a RNA-induced silencing complex (RISC), which recognizes target mRNAs through imperfect base pairing with the miRNA and most commonly results in translational inhibition or destabilization of the target mRNA. The RefSeq represents the predicted microRNA stem-loop. [provided by RefSeq, Sep 2009] (NCBI Entrez Gene Database, 406891)
Link: http://www.targetscan.org/cgi-bin/targetscan/vert_70/targetscan.cgi?mirg=hsa-let-7i
Set type: microRNA
Association: target gene-microRNA associations predicted using conserved miRNA seed sequences
Measurement: association by computational motif search

Genes (1064):
DDI2, ERCC6, DNA2, FIGNL2, COIL, GNPTAB, LRIG3, LRIG2, MAP4K3, TRIM71, TGFBR1, RPUSD3, ACVR1C, THAP9, KHNYN, ZNF583, ZNF322, SLC35D2, MRS2, ARHGEF38, LIN28B, HIF1AN, GDF6, C9orf40, CPEB1,
SERF2, DPH3, COL1A2, APBB3, DVL3, C8orf58, ADAMTS8, PXT1, KCNJ11, MED8, HAND1, ZNF341, ZNF347, THRSP, RAMAC, ADRB2, YOD1, MED28, FRAS1, DDX19A, DDX19B, CNTRL, SEMA4F, SRD5A3, GJC1,
CD200R1, MAPK6, CPA4, DORIP1, AHCTF1, BRWD1, UHRF2, CCNF, HMGA2, BRF2, STX3, SNX6, CASP3, QARS, POLR2D, CEMIP2, ZNF197, PLA2G3, RNF170, USP12, RRM2, IGSF1, MSR1, KCTD21, SYNC,
GEMIN7, MAP3K1, ZFYVE26, ATPAF1, SLC5A9, TGFBR3, PLEKHG6, TMEM234, TRMT13, LSM11, ACSL6, COL3A1, CDC34, TBKBP1, AMT, NEK3, ACTR10, NAP1L1, CCNJ, USP38, TTC31, GALNT1, ZNF879, BEGAIN, UTRN,
SMIM3, LIPT2, PALD1, CCL7, ZNF202, CCR7, CEP135, SFT2D3, DPP3, SCN11A, NGF, UFM1, TNFSF9, FBXL12, KLHDC8B, PRTG, XKR8, OLFM4, SMUG1, NPHP3, ABCC5, PLEKHG7, COL4A6, KLHL31, FIGN,
SLC25A18, SEMA4C, CDV3, CLDN12, GCNT4, SCD, ARHGAP28, CLP1, FZD4, PLXND1, PEX11B, POLL, CCDC71L, B3GNT1, TTLL4, IGF2BP3, PRMT2IP, CYB561D1, FGD6, ARID3B, TRANK1, E2F5, SUB1, FAS, FRMD4B,
PRPF38B, IMPG2, PLEKHA8, ABCB9, IL13, SLC52A3, PLXNC1, EDN1, PAG1, ZNF473, IGF2BP2, CLCN5, SLC20A1, RSPO2, ADAMTS15, CTHRC1, WIPI2, SMARCAD1, SLC12A9, ZNF689, SLC60A1, TAF9B, DLGAP4, PDPR, RASGRP1,
KLHL6, ST8SIA1, IRS2, CRCT1, SLC30A6, NDST2, PIGA, TXLNG, CLDN16, SYNCRIP, GNG5, ZC3H3, SLC66A1, WARS2, SLC25A27, GALE, ATP2A2, BACE2, LIPH, PUDP, ESPL1, HDX, NHLRC3, RNF20, MGAT4A,
LINGO1, COL14A1, DMD, CPM, RUFY2, RIOK3, GATM, TP53, IQCB1, PRDM2, LPGAT1, SIRAL2, ZNF354A, PPT2, PTAFR, PPP1R15B, GPCPD1, DAGLA, ELP1, LIN28A, IGDCC3, OSMR, HMGA1, DHX57, ZNF280B,
RANBP2, INTS6L, TMPRSS2, BZW1, NTN1, XK, HTR1E, GALC, INTS2, ICOS, ATP8B4, SMC1A, BACH1, EIF4G2, STK40, RDX, GAS7, DTX2, ZNF566, DNAJA2, CDKN1A, PARM1, NNT, NME6, NKAPD1,
KMT2D, ZSWIM5, PGRMC1, RBMS1, FASLG, ADRB3, GRID2IP, KCTD17, RGS6, ISLR, HOXD1, HIF3A, ATOSB, AURKB, RUFY3, FGF11, MXD1, BIN3, IGDCC4, ANKRD49, RFX6, NRAS, ZNF200, LORICRIN, ADRB1,
CHUK, OPA3, SYT7, CDH22, NOL4L, FBXO32, GXYLT1, LAMP2, SLC25A24, SLC10A7, STEAP3, MYO1F, PARD6B, RNF5, AVEN, GFOD1, KATNAL1, PARP8, PDE12, TRABD, LTN1, CEP120, SOWAHA, TMEM143, TRIM41,
TTLL6, GAN, SWT1, DPF2, MICAL3, RAB11FIP4, GYG2, POTEM, AFF2, SLC22A23, NUP98, GLRX, EIF2S2, RBM38, FNDC3A, MDM4, ARHGEF15, C3orf52, USP24, SEMA4G, BZW2, MARS2, EEA1, TMEM65, VCF1,
USP32, CD86, PLEKHH1, MYCN, NKD1, EDEM3, ZBTB5, PLEKHO1, DMP1, WDR37, RIMOC1, SLAMF6, GPR132, OPRM1, GIPC1, RGS16, FOXP2, CYP19A1, STARD13, CCNY, PBX1, LGR4, NXT2, DNAJC1, LCORL,
RTCA, ACTA1, MASP1, TGDS, FAM135A, GDPD1, ARL4D, PBX3, SFMBT1, CANT1, XRN1, PM20D2, RAB3GAP2, ABHD17C, TARBP2, AMER3, ZNF641, SNX16, SNAI3, ATG4B, FAXC, SLC2A12, LBR, CCL3, DDN,
PLPP6, ANKRA2, GTF2I, BTBD3, ERGIC1, SEC14L1, EFHD2, PIK3IP1, CPD, ENTREP2, SMAP2, HABP4, ANKRD28, B3GAT3, RBFOX1, ZPLD1, RBFOX2, GPR156, SLC5A6, SCYL3, STIMATE, SPRYD4, KCTD16, FNIP1, GALNT2,
CTPS1, GRPEL2, S100A8, PLD5, OSBPL3, E2F6, COL24A1, USP6, KATNBL1, EPHA4, ZNF784, CYP46A1, GOLT1B, GALNT15, KLHL23, RDH10, PRSS22, PHOSPHO2-KLHL23, DCUN1D3, NME4, ATXN7L2, TRHDE, EEF2K, CGNL1, ACER3,
YIPF1, SLC38A9, SSH1, ANKRD46, HIC2, CHD4, SESTD1, SENP5, NDST3, GREB1, GAREM1, RAG1, AEN, SLC31A2, CHSY3, PKIA, LY75, RCN1, B3GNT7, PRKAA2, COL15A1, SLC6A1, WASL, COL1A1, THOC2,
DUSP1, BEND4, SYT1, ERO1A, TSPYL5, PMAIP1, NIPAL4, HBEGF, SENP2, TSC22D2, SBNO1, UTP15, CRBN, AKAP6, TAB2, CACNG4, MFSD8, PPP2R2A, KCNQ4, BTBD9, ADIPOR2, ARL6IP6, SOX13, NTRK3, DUSP4,
MEIS2, NID2, SLC4A4, UHRF1, GHR, NEFM, IL6R, ARK2C, ELF4, PLCXD3, IGF1R, TMPPE, PDP2, KIFC2, SLC6A15, KLF9, MAP4K4, FNDC3B, PPARGC1B, SLC16A14, MLLT10, COL4A2, FARP1, NYNRIN, HOXA9,
ALKBH1, CMTM6, GPR26, CCDC141, AKT2, NIPA1, AASS, SLF2, SEMA3F, THBS1, GK5, PHACTR2, STARD3NL, AGO4, RALB, EGLN2, STRBP, LIMD2, GABRA6, ADAMTS5, UBXN4, CAPN3, SYT2, ACVR2A, ZFYVE16,
IGF2BP1, ZNF710, SOX6, CHRD, CPEB2, NPEPL1, BCL2L1, CDC25A, TSPEAR, GNAT1, SNAP23, SNX1, BCAP29, CPED1, E2F2, IL6, ABCC10, ACER2, HELZ, UBE2G2, CBX2, POLR3D, HDLBP, GPAT4, DCAF15,
RNF7, MATCAP1, SLC16A9, RNF44, PAK1, TRMT1L, SLC25A4, ELOVL4, ZNF644, CLASP2, EZH1, RALGPS1, STXBP5, POGZ, EPHA3, RICTOR, MTUS1, ABL2, SEC31B, PBX2, AKAP19, PTPRO, MEX3A, EOGT, POU2F2,
USP44, RTL9, CDCA8, IL10, GRIK2, SLC30A4, SLC16A10, ARHGEF7, COL4A1, DENND11, TLNRD1, OLR1, STARD9, TET2, DNAAF9, ARRDC4, CEP20, KREMEN1, DYRK1A, GOLGA7, PTPRU, MBD2, POGLUT1, DLST, USP47,
AGO1, COL5A2, TRPM6, TSC1, MED6, CALN1, DCUN1D2, COL4A5, SH2B3, GPR137, LMX1A, CAP1, CEP85L, SUCLG2, SMARCC1, RAB22A, CERCAM, LIMK2, RNF38, SP8, VPS26B, IKBKE, ZCCHC3, TIMM17B, CNOT2,
NLK, YPEL2, BRWD3, NRARP, GRK3, AGO3, ANGPTL2, TPP1, SDK1, CDK14, ARL5A, NEXMIF, RTKN, PRR18, MGA, MOB4, CTSC, HSPE1-MOB4, SWSAP1, STAB2, VASH2, DYRK2, CRB2, SLC46A3, IDH2,
SLC31A1, ENTPD7, PALM3, RORC, TMEM121B, LOXL4, GNAL, CPSF4, DSG3, SKIDA1, AFDN, BTG2, MEIS3, SEC14L5, IKZF2, TUSC2, ZNF697, LCOR, CD200, CCNJL, NAA30, PLD3, SULF2, UGGT1, USP21,
TBX5, VSNL1, HAS2, MEF2C, ADAMTS1, DLC1, CRTAP, P2RX1, CBX5, ULK2, BRD3, BTF3L4, LMLN, SPINDOC, PPARGC1A, TIA1, AP1S1, COL9A3, INSR, LRATD2, ETNK2, PLAGL2, INO80D, SRGAP3, CCND2,
VAV3, AMMECR1L, SNN, FAM234B, TMC7, CACNA1I, ACVR1B, TMEM26, SLC9A9, STK24, ZNF512B, CALM1, TMEM135, RB1, CACFD1, PAPPA, MMP11, MYRIP, SLC37A4, LRFN4, PANX2, YTHDF3, SULF1, FZD3, SBK1,
DZIP1, BLOC1S5, SPEG, PNKD, VGLL3, CPEB3, PTAR1, CERS2, COL11A1, SLCO5A1, INPP5A, CTIF, GOPC, NOVA1, TASOR, ARID3A, TXLNA, TMEM41A, ITGB3, ITGB8, GDAP2, ERCC4, DAPK1, TMPO, LOXL3,
STRN, MDFI, SEC24C, PCGF3, ZNF24, CASKIN1, AMOT, PCDH19, RAB40C, POC1B-GALNT4, CTNS, MAPK11, PSORS1C2, GALNT4, MAP3K2, FGF5, LDB3, UNC5A, KCNC1, ZKSCAN5, PDGFB, MYCL, HTR4, BCAT1, SOCS4,
SREK1, IRGQ, DKK3, NSD1, DNAJB9, TRIB1, RRAGD, STX17, TRIB2, PACS2, RBMS2, STYX, SYT11, ARMC8, TMOD2, ATP7B, TECPR2, GABPA, BSN, HECTD4, FAM43A, FBXL19, DCAF8, GAB2, SREK1IP1,
MTDH, MIB1, LEPROTL1, HOOK1, ARHGAP20, MON2, SH3RF3, SMCR8, ATF7, KCNC4, SIM2, TSPAN2, SMAD2, UBFD1, CDC14B, PXDN, CEBPD, MFAP3L, RNF8, TNFRSF1B, GSG1L, CHST3, IGF1, NOS1, ADAMTS14,
DENND6A, MARCHF9, DUSP16, NKIRAS2, NCOA3, WNK3, ZNF275, TEAD3, TET3, ATG16L1, TTL, CEP164, RIMKLA, OTUB2, APBA1, RAB8B, RPS6KA3, LRRC10B, SLC30A7, NEMP1, RAB15, IFNLR1, CDK6, CCNT2, ZNF652,
ZNF81, TMED5, KIF1B, PLA2G15, CHD7, CRY2, LBH, SYNJ2BP, TAOK1, PTP4A2, DUSP9, DUSP7, SNX30, SECISBP2L, CCND1, SLC45A4, ARPP19, MIEF1, SAMTOR, A1CF, PLXNA4, CHD9, CACNA1D, SRGAP1, SLC7A14,
FKBP10, PYGO2, KLF8, NRK, CDC42SE1, MOSMO, MLXIP, ZBTB10, CPEB4, SPTBN4, ZNF362, TNFAIP3, DOCK3, LUC7L3, EPB41, FHIP2B, MTMR12, HOXC11, NCOA1, ITGA11, YAF2, HIC1, RRP1B, LIMD1, BCL7A,
LRRC8B, MYCBP, PTPRD, PPP1R16B, MEGF11, HK2, ATXN7L3, USP20, CCDC93, BLOC1S6, PHF8, CBFA2T3, SLC8A2, BAHD1, NLN, TRIOBP, C1GALT1, WNT1, FRS2, PRDM1, GABBR2, L2HGDH, SPCS3, MAPK9, ONECUT2,
PPTC7, NCOR1, FREM2, TTC39C, RASL10B, EDA, LRRC20, MTPN, CSRNP3, SPIRE1, TSPAN18, IPO9, MTMR3, SPATA2, FOXP1, NEDD4L, IGLON5, CD276, ZSWIM4, DNAL1, HCFC2, ZBTB39, ETNK1, MBTPS2, APC2,
TRIM67, NHLRC2, NUMBL, UCHL5, SCN5A, DICER1, HLF, DTX4, HS2ST1, PRR14L, ZNF516, CUX1, RUNX1T1, ACVR2B, PURB, KIAA0930, ATG9A, VANGL2, SCRT2, TEX261, B3GAT1, FBXO45, HIPK2, PHC3, KPNA4,
CASK, DPYSL3, C1orf21, ATP2B4, MGLL, SLC1A4, ASPNAT, KCMF1, CBL, SURF4, ELK4, MNT, PPARA, SCARA3, SCN4B, MYO5B, CYTH3, PRRX1, BLTP3A, CACNA1E, DIPK2B, BNC2, ADCY9, NAPEPLD, PEG10,
ICMT, APPBP2, ASPHD2, SLC4A7, LDLRAD4, POU2F1, ARFGEF3, SOST, SMIM13, MAPK1IP1L, ALPK3, PGM2L1, CNOT6L, ANKRD12, ZNF740, ZMAT3, RNMT, TOB2, KPNA1, ATAD2B, CALU, CHIC1, H2AZ2, PCYT1B, TMTC3,
MOB3B, SOCS7, DLGAP1, FOXN3, TMEM178B, GRIN3A, XYLT1, PITPNM3, AKAP5, SAMD12, VCPIP1, DCX, KIAA1549, ATXN7L3B, MAP3K3, SGCD, PRKAB2, TOR1AIP2, EGR3, RIMS3, ST3GAL1, OTUD3, UBN2, GNS, SCUBE3,
NMNAT2, SAP30L, ANKFY1, ANKRD52, ATXN1L, ZNF282, AAK1, KCTD10, ANKRD33B, MGAT3, AP4E1, MEF2D, BBX, MVB12B
